GTEx eQTL 2025
Organism: Homo sapiens
Source: Harmonizome
Significance values for all gene-SNP pairs testing likelihood that SNP affects gene expression

## chr7_76645083_C_A_b38
SNP on Chromosome 7 (Genotype Tissue Expression, rs10263392)
Genes: POMZP3

## chr2_85431870_T_C_b38
SNP on Chromosome 2 (Genotype Tissue Expression, rs56017561)
Genes: SH2D6, MAT2A

## chr5_6619620_C_T_b38
SNP on Chromosome 5 (Genotype Tissue Expression, rs2288443)
Genes: NSUN2

## chr9_4808971_C_T_b38
SNP on Chromosome 9 (Genotype Tissue Expression, rs79075814)
Genes: RCL1

## chr10_125893653_C_T_b38
SNP on Chromosome 10 (Genotype Tissue Expression, rs10901462)
Genes: DHX32

## chr6_6588959_G_GGA_b38
SNP on Chromosome 6 (Genotype Tissue Expression, rs112924538)
Genes: LY86

## chr3_49478917_G_A_b38
SNP on Chromosome 3 (Genotype Tissue Expression, rs9809237)
Genes: AMT

## chr2_85546531_C_CTG_b38
SNP on Chromosome 2 (Genotype Tissue Expression, rs10700825)
Genes: GGCX

## chr5_56930997_CT_C_b38
SNP on Chromosome 5 (Genotype Tissue Expression)
Genes: SETD9

## chr10_73065438_T_C_b38
SNP on Chromosome 10 (Genotype Tissue Expression, rs12249431)
Genes: NUDT13

## chr1_21189597_A_G_b38
SNP on Chromosome 1 (Genotype Tissue Expression, rs34554534)
Genes: EIF4G3

## chr4_122992_G_C_b38
SNP on Chromosome 4 (Genotype Tissue Expression, rs6815339)
Genes: ZNF718

## chr17_7267162_TAAATTGC_T_b38
SNP on Chromosome 17 (Genotype Tissue Expression, rs55977722)
Genes: CLDN7

## chr2_29319257_T_C_b38
SNP on Chromosome 2 (Genotype Tissue Expression, rs10195355)
Genes: ALK

## chr4_31331994_C_T_b38
SNP on Chromosome 4 (Genotype Tissue Expression, rs10025805)
Genes: PCDH7

## chr2_201291331_T_C_b38
SNP on Chromosome 2 (Genotype Tissue Expression, rs7587417)
Genes: CASP8

## chr2_208372902_T_C_b38
SNP on Chromosome 2 (Genotype Tissue Expression, rs6711995)
Genes: PTH2R

## chr19_49398692_A_ACT_b38
SNP on Chromosome 19 (Genotype Tissue Expression)
Genes: KASH5

## chr2_47617366_A_G_b38
SNP on Chromosome 2 (Genotype Tissue Expression, rs6544997)
Genes: KCNK12

## chr7_2373623_T_C_b38
SNP on Chromosome 7 (Genotype Tissue Expression, rs1419722)
Genes: EIF3B

## chr1_19239802_T_C_b38
SNP on Chromosome 1 (Genotype Tissue Expression, rs2273046)
Genes: EMC1

## chr6_42190858_A_C_b38
SNP on Chromosome 6 (Genotype Tissue Expression, rs2395803)
Genes: GUCA1B

## chr5_96784751_C_T_b38
SNP on Chromosome 5 (Genotype Tissue Expression, rs42398)
Genes: ERAP1

## chr7_1020448_A_C_b38
SNP on Chromosome 7 (Genotype Tissue Expression, rs57068908)
Genes: CYP2W1

## chr16_29959944_G_T_b38
SNP on Chromosome 16 (Genotype Tissue Expression, rs4788200)
Genes: INO80E

## chr16_19710484_C_T_b38
SNP on Chromosome 16 (Genotype Tissue Expression, rs720173)
Genes: KNOP1

## chr1_45518436_T_C_b38
SNP on Chromosome 1 (Genotype Tissue Expression, rs4660866)
Genes: CCDC163

## chr2_48419260_T_C_b38
SNP on Chromosome 2 (Genotype Tissue Expression, rs10454142)
Genes: PPP1R21

## chr2_237490487_C_T_b38
SNP on Chromosome 2 (Genotype Tissue Expression, rs77956735)
Genes: MLPH

## chr11_34907366_G_C_b38
SNP on Chromosome 11 (Genotype Tissue Expression, rs2116084)
Genes: PDHX

